# PMC4695334-mmc3.xls-MDA SMAD3 DNA Me-Unnamed 2 SMAD3

Organism: Homo sapiens
Source: Enrichr library Rummagene transcription factors
Set type: gene sets mined from supplementary tables of open-access papers
Resource: https://rummagene.com/

Genes (114):
ADAM8 ADAMTS1 ADRB2 AKR1B1 ARMCX1 ASIC2 B3GALT4 BMP2 BMP4 CACHD1 CAVIN2 CAVIN3 CCDC106 CDH4 CDK6 CGB1 CGB2 CGB3 CGB5 CGB7 CGB8 CMBL COL4A1 CPNE8 CPVL
CYP27A1 CYP2A13 CYP2A6 CYP2A7 CYP4V2 DOCK10 DYSF EBP EMP3 EPHX4 EPSTI1 FHL1 FLNC FOXA2 FOXQ1 FTSJ1 FUCA1 FZD8 G0S2 GALM GNG11 GPR162 GSTM1 GSTM5 HCCS
HDGFL3 IGFBP1 IGFBP4 KAZALD1 KBTBD11 KCNS3 KLF12 KLHDC9 LBH LCTL LHB LOXL4 LRP4 LRRC20 MAMDC2 MELTF MERTK MOB3B NGF NIM1K NLGN1 NYNRIN OSR1 P2RY6 PADI3
PCOLCE2 PCSK9 PDK4 PEG10 PLCE1 PLD5 PORCN PPARG PPP1R3C PPP1R9A PRCD PRDM8 PWWP3B RAB38 RIIAD1 RNF182 RNLS RRAGB S100A6 SCIN SEMA5A SEMA6C SGCE SLC26A2 SLC29A1
SLC2A12 SLC38A11 SLC9A7 SMPX SRPX SSPN TCEA3 TFPI2 TRIM2 TRIM68 TUBB6 UAP1L1 ZNF185 ZNF483

Study: PMC4695334
